Embryonic fibroblast - Placenta
Homo sapiens, Enrichr library HuBMAP ASCTplusB augmented 2022

Set type: marker genes of a cell type
Resource: https://hubmapconsortium.github.io/ccf-asct-reporter/

Genes (104):
- ABCD1 (ATP binding cassette subfamily D member 1)
- ABTB1 (ankyrin repeat and BTB domain containing 1)
- ACP2 (acid phosphatase 2, lysosomal)
- ARAF (A-Raf proto-oncogene, serine/threonine kinase)
- ATOSB (atos homolog B)
- ATP13A1 (ATPase 13A1)
- ATP6V0B (ATPase H+ transporting V0 subunit b)
- ATP6V0C (ATPase H+ transporting V0 subunit c)
- B4GALT3 (beta-1,4-galactosyltransferase 3)
- CAMTA2 (calmodulin binding transcription activator 2)
- CD44 (CD44 molecule (IN blood group))
- CDIPT (CDP-diacylglycerol--inositol 3-phosphatidyltransferase)
- CHPF (chondroitin polymerizing factor)
- CHPF2 (chondroitin polymerizing factor 2)
- CLPTM1 (CLPTM1 regulator of GABA type A receptor forward trafficking)
- CRTC2 (CREB regulated transcription coactivator 2)
- CTSD (cathepsin D)
- DDR1 (discoidin domain receptor tyrosine kinase 1)
- DEXI (Dexi homolog)
- DNAJB2 (DnaJ heat shock protein family (Hsp40) member B2)
- DVL1 (dishevelled segment polarity protein 1)
- E2F4 (E2F transcription factor 4)
- E4F1 (E4F transcription factor 1)
- EDEM2 (ER degradation enhancing alpha-mannosidase like protein 2)
- EGLN2 (egl-9 family hypoxia inducible factor 2)
- ENG (endoglin)
- ESRRA (estrogen related receptor alpha)
- FBXW5 (F-box and WD repeat domain containing 5)
- FHIP1B (FHF complex subunit HOOK interacting protein 1B)
- FKBP2 (FKBP prolyl isomerase 2)
- FURIN (furin, paired basic amino acid cleaving enzyme)
- GAA (alpha glucosidase)
- GBA1 (glucosylceramidase beta 1)
- GDI1 (GDP dissociation inhibitor 1)
- GORASP1 (golgi reassembly stacking protein 1)
- GPR137 (G protein-coupled receptor 137)
- GRINA (glutamate ionotropic receptor NMDA type subunit associated protein 1)
- GRN (granulin precursor)
- HECTD3 (HECT domain E3 ubiquitin protein ligase 3)
- HPCAL1 (hippocalcin like 1)
- HS1BP3 (HCLS1 binding protein 3)
- IDH3G (isocitrate dehydrogenase (NAD(+)) 3 non-catalytic subunit gamma)
- IGSF8 (immunoglobulin superfamily member 8)
- IKBKG (inhibitor of nuclear factor kappa B kinase regulatory subunit gamma)
- JUP (junction plakoglobin)
- MCOLN1 (mucolipin TRP cation channel 1)
- MOGS (mannosyl-oligosaccharide glucosidase)
- MUL1 (mitochondrial E3 ubiquitin protein ligase 1)
- NAGLU (N-acetyl-alpha-glucosaminidase)
- NCSTN (nicastrin)
- NT5E (5'-nucleotidase ecto)
- OGDH (oxoglutarate dehydrogenase)
- PEF1 (penta-EF-hand domain containing 1)
- PFKL (phosphofructokinase, liver type)
- PHC2 (polyhomeotic homolog 2)
- PIM3 (Pim-3 proto-oncogene, serine/threonine kinase)
- PLEKHO2 (pleckstrin homology domain containing O2)
- PPP1R12C (protein phosphatase 1 regulatory subunit 12C)
- PPP1R14B (protein phosphatase 1 regulatory inhibitor subunit 14B)
- PTPN23 (protein tyrosine phosphatase non-receptor type 23)
- RAB1B (RAB1B, member RAS oncogene family)
- RABGGTA (Rab geranylgeranyltransferase subunit alpha)
- REEP4 (receptor accessory protein 4)
- REXO1 (RNA exonuclease 1 homolog)
- RGL2 (ral guanine nucleotide dissociation stimulator like 2)
- RHBDD2 (rhomboid domain containing 2)
- RTL8C (retrotransposon Gag like 8C)
- RXRB (retinoid X receptor beta)
- S100A11 (S100 calcium binding protein A11)
- SCAMP3 (secretory carrier membrane protein 3)
- SCAP (SREBF chaperone)
- SERTAD3 (SERTA domain containing 3)
- SHISA5 (shisa family member 5)
- SKIC2 (SKI2 subunit of superkiller complex)
- SLC10A3 (solute carrier family 10 member 3)
- SLC38A10 (solute carrier family 38 member 10)
- SLC39A1 (solute carrier family 39 member 1)
- SLC39A13 (solute carrier family 39 member 13)
- SLC66A1 (solute carrier family 66 member 1)
- SLC9A1 (solute carrier family 9 member A1)
- SMPD1 (sphingomyelin phosphodiesterase 1)
- STK40 (serine/threonine kinase 40)
- TBC1D17 (TBC1 domain family member 17)
- TEPSIN (TEPSIN adaptor related protein complex 4 accessory protein)
- TESK1 (testis associated actin remodelling kinase 1)
- TEX264 (testis expressed 264, ER-phagy receptor)
- TFE3 (transcription factor binding to IGHM enhancer 3)
- THY1 (Thy-1 cell surface antigen)
- TMEM109 (transmembrane protein 109)
- TMEM115 (transmembrane protein 115)
- TMEM141 (transmembrane protein 141)
- TMEM150A (transmembrane protein 150A)
- TMEM184B (transmembrane protein 184B)
- TMEM259 (transmembrane protein 259)
- TMEM94 (transmembrane protein 94)
- TRADD (TNFRSF1A associated via death domain)
- TSC22D4 (TSC22 domain family member 4)
- UBALD1 (UBA like domain containing 1)
- VEGFB (vascular endothelial growth factor B)
- WBP2 (WW domain binding protein 2)
- YIPF3 (Yip1 domain family member 3)
- ZBTB22 (zinc finger and BTB domain containing 22)
- ZFYVE27 (zinc finger FYVE-type containing 27)
- ZNF282 (zinc finger protein 282)
